Organism: Homo sapiens
Source: miEAA, miRTarBase mature

microRNAs (2):
hsa-miR-1269b, hsa-miR-155-5p

microRNA set: CDC40
